Gene set: startle response (GO:0001964)
Species: Drosophila melanogaster
Database: FlyEnrichr library GO Biological Process GeneRIF Predicted zscore
Set type: genes predicted for the term from their co-expression with genes already linked to it

Genes (92):
- hth (homothorax)
- Sp1 (Sp1)
- Vav (Vav guanine nucleotide exchange factor)
- ps (pasilla)
- Piezo (piezo)
- ssx (sister-of-Sex-lethal)
- Eip75B (Ecdysone-induced protein 75B)
- Spt5 (Spt5)
- bs (blistered)
- tay (tay bridge)
- rn (rotund)
- Atx2 (Ataxin-2)
- AP-2alpha (Adaptor Protein complex 2, alpha subunit)
- ftz-f1 (ftz transcription factor 1)
- ras (raspberry)
- oxt (peptide O-xylosyltransferase)
- Dab (Disabled)
- Rdl (Resistant to dieldrin)
- rtp (retinophilin)
- sca (scabrous)
- Sh (Shaker)
- Mmp2 (Matrix metalloproteinase 2)
- pan (pangolin)
- Srrm1 (Serine-arginine repetitive matrix 1)
- Calx (Na/Ca-exchange protein)
- bab2 (bric a brac 2)
- hbs (hibris)
- Fur1 (Furin 1)
- dnr1 (defense repressor 1)
- Ca-alpha1D (Ca[2+]-channel protein alpha[[1]] subunit D)
- sdt (stardust)
- Or83c (Odorant receptor 83c)
- RyR (Ryanodine receptor)
- Khc-73 (Kinesin heavy chain 73)
- Frq2 (Frequenin 2)
- Ten-a (Tenascin accessory)
- Frq1 (Frequenin 1)
- Snoo (Sno oncogene)
- Met (Methoprene-tolerant)
- shakB (shaking B)
- trio (trio)
- sky (skywalker)
- DCTN1-p150 (Dynactin 1, p150 subunit)
- Ir84a (Ionotropic receptor 84a)
- Or49a (Odorant receptor 49a)
- boss (bride of sevenless)
- qvr (quiver)
- tutl (turtle)
- lap (like-AP180)
- CanA1 (Calcineurin A1)
- hppy (happyhour)
- Fife (fife)
- Cadps (Calcium-dependent secretion activator)
- Asx (Additional sex combs)
- mon2 (monensin sensitivity 2)
- Letm1 (Leucine zipper and EF-hand containing transmembrane protein 1)
- hiw (highwire)
- unc80 (uncoordinated 80)
- rg (rugose)
- EndoA (Endophilin A)
- GEFmeso (Guanine nucleotide exchange factor in mesoderm)
- csw (corkscrew)
- Scr (Sex combs reduced)
- Prosap (prosap)
- Axn (Axin)
- GluClalpha (Glutamate-gated chloride channel subunit alpha)
- Nmdar1 (NMDA receptor 1)
- unc79 (uncoordinated 79)
- syd (sunday driver)
- oc (ocelliless)
- slo (slowpoke)
- su(Hw) (suppressor of Hairy wing)
- cac (cacophony)
- Rap1 (Rap1 GTPase)
- DopEcR (Dopamine/Ecdysteroid receptor)
- DMAP1 (DNA methyltransferase 1 associated protein 1)
- alpha-Spec (alpha Spectrin)
- Pvf3 (PDGF- and VEGF-related factor 3)
- sgg (shaggy)
- Dscam2 (Down syndrome cell adhesion molecule 2)
- AMPKalpha (AMP-activated protein kinase alpha subunit)
- RhoGAP100F (Rho GTPase activating protein at 100F)
- pyd (polychaetoid)
- flfl (falafel)
- pasha (partner of drosha)
- LIMK1 (LIM domain kinase 1)
- na (narrow abdomen)
- sli (slit)
- NaCP60E (Na channel protein 60E)
- ct (cut)
- Rbp (RIM-binding protein)
- chinmo (Chronologically inappropriate morphogenesis)
